Relations of Homo sapiens SATB1 in curated interaction databases, through Pathway Commons

SATB1 interacts with BAZ1A (BioGRID/HPRD) [PMID 12374985]; CASP6 (IntAct/BioGRID/HPRD) [PMID 11463840, 18408014]; CBS (IntAct) [PMID 35914814]; CBX4 (IntAct/BioGRID) [PMID 18408014, 20351170]; CCNO (BioGRID) [PMID 33961781]; CHD3 (BioGRID/HPRD) [PMID 12374985]; CIC (BioGRID) [PMID 29844126]; CTBP1 (BioGRID) [PMID 19103759, 36688959]; CTNNB1 (IntAct/DIP/BioGRID) [PMID 20126258]; CUX1 (BioGRID/HPRD) [PMID 10373541]; ELF5 (IntAct/BioGRID) [PMID 35140242]; EP300 (BioGRID/HPRD) [PMID 14605447]; ETV3 (IntAct/BioGRID) [PMID 35140242]; FEV (IntAct/BioGRID) [PMID 35140242]; FOXA1 (IntAct/BioGRID) [PMID 25609649]; FOXB1 (IntAct/BioGRID) [PMID 25609649]; FOXC1 (IntAct/BioGRID) [PMID 25609649]; FOXC2 (IntAct/BioGRID) [PMID 25609649]; FOXD3 (IntAct/BioGRID) [PMID 25609649]; FOXE1 (IntAct/BioGRID) [PMID 25609649]; FOXF1 (IntAct/BioGRID) [PMID 25609649]; FOXG1 (IntAct/BioGRID) [PMID 25609649]; FOXI1 (IntAct/BioGRID) [PMID 35140242]; FOXL1 (IntAct/BioGRID) [PMID 25609649, 35140242]; FOXN1 (IntAct/BioGRID) [PMID 25609649].
SATB1 interacts with FOXO1 (IntAct/BioGRID) [PMID 25609649]; FOXP1 (IntAct/BioGRID) [PMID 25609649]; FOXP3 (IntAct/BioGRID) [PMID 25609649]; FOXQ1 (IntAct/BioGRID) [PMID 25609649]; FOXS1 (IntAct/BioGRID) [PMID 25609649]; GATA2 (IntAct/BioGRID) [PMID 35140242]; GATA3 (IntAct/BioGRID/HPRD) [PMID 17057718, 35140242]; H1-5 (IntAct/BioGRID) [PMID 30021884]; H3-3A (BioGRID) [PMID 36089195]; H3-3B (BioGRID) [PMID 36089195]; H3C1 (BioGRID) [PMID 36089195]; H3C10 (BioGRID) [PMID 36089195]; H3C11 (BioGRID) [PMID 36089195]; H3C12 (BioGRID) [PMID 36089195]; H3C2 (BioGRID) [PMID 36089195]; H3C3 (BioGRID) [PMID 36089195]; H3C4 (BioGRID) [PMID 36089195]; H3C6 (BioGRID) [PMID 36089195]; H3C7 (BioGRID) [PMID 36089195]; H3C8 (BioGRID) [PMID 36089195]; HDAC1 (BioGRID/HPRD) [PMID 12374985, 15713622, 16630892, 34709266]; HDAC2 (BioGRID) [PMID 12374985]; HNF1B (IntAct/BioGRID) [PMID 35140242]; IGF2BP1 (IntAct) [PMID 19029303]; IRF4 (IntAct/BioGRID) [PMID 35140242].
SATB1 interacts with JUN (IntAct/BioGRID) [PMID 25609649]; KAT2B (BioGRID/HPRD) [PMID 16630892, 22328728]; KDM1A (BioGRID) [PMID 34709266]; LHX1 (IntAct/BioGRID) [PMID 35140242]; LHX2 (IntAct/BioGRID) [PMID 35140242]; LHX4 (IntAct/BioGRID) [PMID 35140242]; MAGEA8 (BioGRID) [PMID 33961781]; MAGEA9 (BioGRID) [PMID 33961781]; MAGEA9B (BioGRID) [PMID 33961781]; MEOX2 (BioGRID) [PMID 32296183]; MTA2 (BioGRID/HPRD) [PMID 12374985]; NFATC1 (BioGRID) [PMID 27637333]; NFATC2 (BioGRID) [PMID 27637333]; P4HA3 (IntAct/BioGRID) [PMID 28514442, 33961781]; PAX5 (BioGRID) [PMID 25609649]; PAX6 (IntAct/BioGRID) [PMID 35140242]; PAX7 (IntAct/BioGRID) [PMID 35140242]; PAX9 (IntAct/BioGRID) [PMID 35140242]; PIAS1 (IntAct/BioGRID) [PMID 18408014, 20351170]; PIAS3 (IntAct/BioGRID) [PMID 18408014, 20351170]; PIAS4 (IntAct/BioGRID) [PMID 18408014, 20351170]; PLPBP (IntAct/BioGRID) [PMID 24981860]; PML (BioGRID) [PMID 17173041, 18408014]; POLR2J (BioGRID/HPRD) [PMID 12036295]; PRSS3 (IntAct/BioGRID) [PMID 24981860].
SATB1 interacts with PYHIN1 (IntAct/BioGRID) [PMID 25665578]; QPRT (IntAct/BioGRID) [PMID 26186194, 28514442, 33961781]; RBM12 (BioGRID) [PMID 33961781]; RBPJ (IntAct/BioGRID) [PMID 25609649, 36129980]; RCOR1 (BioGRID) [PMID 34709266]; S100A2 (BioGRID) [PMID 33961781]; S100A4 (BioGRID) [PMID 33961781]; SATB2 (IntAct/BioGRID) [PMID 24981860, 33961781]; SCYL1 (BioGRID) [PMID 33961781]; SIN3A (BioGRID) [PMID 12374985]; SIRT1 (BioGRID) [PMID 22328728]; SMARCA5 (BioGRID/HPRD) [PMID 12374985]; SMURF2 (BioGRID) [PMID 30742943]; SOX15 (IntAct/BioGRID) [PMID 35140242]; SOX2 (IntAct/BioGRID) [PMID 28794006, 35140242]; SOX5 (IntAct/BioGRID) [PMID 35140242]; SOX6 (IntAct/BioGRID) [PMID 35140242]; SP7 (IntAct/BioGRID) [PMID 35140242]; SPG21 (IntAct/BioGRID) [PMID 32296183]; SRSF1 (IntAct/BioGRID) [PMID 24981860]; SUMO1 (IntAct/BioGRID) [PMID 18408014]; SUMO1P1 (IntAct/BioGRID) [PMID 25416956]; TAL1 (BioGRID) [PMID 15677454]; TBXT (IntAct/BioGRID) [PMID 35140242]; TEAD1 (IntAct/BioGRID) [PMID 35140242].
SATB1 interacts with TEAD2 (IntAct/BioGRID) [PMID 25609649]; TGM7 (BioGRID) [PMID 33961781]; TIPARP (BioGRID) [PMID 35439318]; TLE1 (BioGRID) [PMID 33961781]; TLX1 (IntAct/BioGRID) [PMID 35140242]; TLX2 (IntAct/BioGRID) [PMID 35140242]; TLX3 (IntAct/BioGRID) [PMID 35140242]; TOPORS (IntAct/BioGRID) [PMID 18408014, 20351170]; TP53 (BioGRID) [PMID 34795231]; TRIM47 (IntAct/BioGRID) [PMID 24981860, 33961781]; TRIM67 (BioGRID) [PMID 36215168]; UBE2I (IntAct/BioGRID/HPRD) [PMID 15561718, 16189514, 18408014, 20351170]; UBR5 (BioGRID) [PMID 20351170]; USP16 (IntAct) [PMID 35914814]; USP44 (BioGRID) [PMID 32076268]; USP47 (BioGRID) [PMID 30742943]; VIRMA (BioGRID) [PMID 29507755]; VSX1 (IntAct/BioGRID) [PMID 35140242]; YTHDC1 (BioGRID) [PMID 34048709]; ZMIZ1 (BioGRID) [PMID 26522984].